# regulation of nodal signaling pathway

Organism: Xenopus laevis
Source: Gene Ontology annotations
Aspect: biological process
Evidence codes: IMP mutant phenotype

Any process that modulates the frequency, rate or extent of nodal signaling pathway.

Genes annotated directly (1):
- gdf3.S (growth differentiation factor 3 S homeolog): acts upstream of or within, IMP (part of determination of left/right asymmetry in lateral mesoderm) PMID:17239842

Further genes annotated to more specific terms (2):
cer1.S, dand5.S

Identifier: GO:1900107
Synonyms: regulation of nodal signaling; regulation of nodal signalling pathway
Parent terms: is a regulation of activin receptor signaling pathway
Regulates: regulates nodal signaling pathway
Child terms with annotated genes: negative regulation of nodal signaling pathway (2)
